box H/ACA snoRNA binding
Candida albicans SC5314, Gene Ontology annotations

Binding to a box H/ACA small nucleolar RNA.

Identifier: GO:0034513
Parent terms: is a snoRNA binding
Aspect: molecular function
Evidence codes: IBA biological aspect of ancestor

Genes annotated directly (2):
- NHP2 (snoRNA-binding protein): enables, IBA
- GAR1 (H/ACA snoRNP pseudouridylase subunit): enables, IBA
